# increased carbon dioxide production

Organism: Mus musculus (genes given as human orthologs)
Source: Harmonizome dataset MPO Gene-Phenotype Associations
Set type: phenotype
Association: gene-phenotype associations from phenotyping studies of knockout mice
Measurement: association by various assays depending on phenotype

increase in the rate at which carbon dioxide leaves the blood and enters the alveolar gas (Mammalian Phenotype Ontology, MP_0008963)

Genes (44):
INS, MYO6, CBX1, HIF1AN, WDR47, AKAP9, SLC13A5, SLC16A1, SAMD4A, NCOA3, FOXA2, MYSM1, NSUN2, BAZ1B, SPNS1, RAD18, LEPROT, RETREG3, GPR50, KMT5B, SLC25A21, DBN1, MARK4, CHD7, FTO,
AKT1, NR2C2, AGPAT2, C1QBP, MINDY1, DLG4, CDH23, DNASE1L2, ADIPOQ, USH1C, MYO7A, YDJC, KDM8, DLG2, CGAS, ZC3HC1, HBA1, ACER1, GNAS

Link: http://www.informatics.jax.org/searches/Phat.cgi?id=MP:0008963
